# aortas

Organism: Homo sapiens
Source: Harmonizome dataset GeneRIF Biological Term Annotations
Set type: biological term
Association: gene-biological term associations from literature-supported statements describing functions of genes
Measurement: association by literature curation

Genes (9):
- ACE (angiotensin I converting enzyme)
- AKR1B1 (aldo-keto reductase family 1 member B)
- ELN (elastin)
- HOXA4 (homeobox A4)
- IL1B (interleukin 1 beta)
- MYH11 (myosin heavy chain 11)
- PIM1 (Pim-1 proto-oncogene, serine/threonine kinase)
- PLA2G7 (phospholipase A2 group VII)
- SOD1 (superoxide dismutase 1)
